# Dorsal mhb, Embryonic stem cells

Organism: Homo sapiens
Source: singleCellBase
Tissue: Embryonic stem cells

Markers, PMID 32451506 (1):
TLX3

Papers: Modeling neural tube development by differentiation of human embryonic stem cells in a microfluidic WNT gradient
